# regulation of testosterone biosynthetic process

Organism: Canis lupus familiaris
Source: Gene Ontology annotations
Aspect: biological process
Evidence codes: ISS sequence or structural similarity

Any process that modulates the frequency, rate or extent of testosterone biosynthetic process.

Genes annotated directly (1):
- BGLAP (bone gamma-carboxyglutamate protein): involved in, ISS

Further genes annotated to more specific terms (1):
FANCD2OS

Identifier: GO:2000224
Parent terms: is a regulation of ketone biosynthetic process; is a regulation of steroid biosynthetic process
Regulates: regulates testosterone biosynthetic process
Child terms with annotated genes: negative regulation of testosterone biosynthetic process (1)
